# positive regulation of macrophage migration

Organism: Mus musculus
Source: Gene Ontology annotations
Aspect: biological process
Evidence codes: IEA electronic annotation; IMP mutant phenotype; ISO sequence orthology

Any process that activates or increases the frequency, rate or extent of macrophage migration.

Genes annotated directly (4):
- Csf1 (colony stimulating factor 1 (macrophage)): involved in, IEA; ISO
- Csf1r (colony stimulating factor 1 receptor): involved in, ISO
- Mmp14 (matrix metallopeptidase 14 (membrane-inserted)): involved in, IMP PMID:24990232
- Rtn4 (reticulon 4): involved in, IMP PMID:19805174

Further genes annotated to more specific terms (27):
P2ry12 Ccr7 Ccl2 Cxcl17 Ptprj Thbs1 Akirin1 Tnfsf18 Mdk Cx3cl1 Rarres2 Ccl21a Ptk2 Cmklr1 Il34 Mapk3 C5ar1 C3ar1 Mstn Ccl5 Cx3cr1 Trem2 Mapk1 Trem1 P2rx4
Slamf1 Trpv4

Identifier: GO:1905523
Synonyms: up regulation of macrophage migration; up-regulation of macrophage migration; upregulation of macrophage migration
Parent terms: is a positive regulation of mononuclear cell migration; is a regulation of macrophage migration
Regulates: positively regulates macrophage migration
Child terms with annotated genes: positive regulation of macrophage chemotaxis (25); positive regulation of microglial cell migration (6)
